# negative regulation of protein localization to cilium (GO:1903565)

Organism: Homo sapiens
Source: miEAA, GO Annotations indirect mature

microRNAs (16):
hsa-miR-1-3p, hsa-miR-15a-5p, hsa-miR-193b-3p, hsa-miR-20a-5p, hsa-miR-222-3p, hsa-miR-3065-5p, hsa-miR-30c-5p, hsa-miR-328-3p, hsa-miR-335-5p, hsa-miR-3529-3p, hsa-miR-3662, hsa-miR-4426, hsa-miR-4647, hsa-miR-4662b, hsa-miR-6715a-3p, hsa-miR-744-5p
